# selenide, water dikinase activity

Organism: Xenopus laevis
Source: Gene Ontology annotations
Aspect: molecular function
Evidence codes: IEA electronic annotation

Catalysis of the reaction: ATP + H2O + hydrogen selenide = AMP + 3 H+ + phosphate + selenophosphorate.

Genes annotated directly (2):
- sephs1.L (selenophosphate synthetase 1 L homeolog): enables, IEA
- sephs1.S (selenophosphate synthetase 1 S homeolog): enables, IEA

Identifier: GO:0004756
Synonyms: selenophosphate synthase activity
Parent terms: is a kinase activity; is a phosphotransferase activity, paired acceptors
